Organism: Rattus norvegicus
Source: Gene Ontology annotations
Aspect: biological process
Evidence codes: IEA electronic annotation; ISO sequence orthology; ISS sequence or structural similarity

Genes annotated directly (2):
- Lonp1 (lon peptidase 1, mitochondrial): involved in, ISS; IEA; ISO
- Tuba1a (tubulin, alpha 1A): involved in, ISO

Further genes annotated to more specific terms (6):
Dnajc2, Entpd5, Selenof, Sh3glb1, Telo2, Uggt1

GO term: 'de novo' protein folding
The process of assisting in the folding of a nascent peptide chain into its correct tertiary structure.
Identifier: GO:0006458
Synonyms: nascent chain protein folding
Parent terms: is a protein folding
Child terms with annotated genes: 'de novo' cotranslational protein folding (2); 'de novo' post-translational protein folding (4)
